Disease: Hepatic Infection
Species: Homo sapiens
Database: DisGeNET, all sources
UMLS: C1112211
Class: Disease or Syndrome

Score below 0.1, mostly text-mined (24):
- EPHA2 (EPH receptor A2)
- ALB (albumin)
- CD68 (CD68 molecule)
- CDSN (corneodesmosin)
- DEFB4A (defensin beta 4A)
- ELK4 (ETS transcription factor ELK4)
- GABPA (GA binding protein transcription factor subunit alpha)
- IFNG (interferon gamma)
- MECP2 (methyl-CpG binding protein 2)
- NFE2L2 (NFE2 like bZIP transcription factor 2)
- PLP1 (proteolipid protein 1)
- PSAP (prosaposin)
- PTPRH (protein tyrosine phosphatase receptor type H)
- SERPINB3 (serpin family B member 3)
- SLC2A1 (solute carrier family 2 member 1)
- VTN (vitronectin)
- RECQL4 (RecQ like helicase 4)
- TREM1 (triggering receptor expressed on myeloid cells 1)
- ENOSF1 (enolase superfamily member 1)
- SCLT1 (sodium channel and clathrin linker 1)
- IFNL3 (interferon lambda 3)
- MIR122 (microRNA 122)
- MIR212 (microRNA 212)
- DEFB4B (defensin beta 4B)
